microRNA set: cellular component maintenance (GO:0043954)
Species: Mus musculus
Database: miEAA, GO Annotations indirect mature

microRNAs (1):
mmu-miR-1a-3p
